nucleosome mobilization (GO:0042766)
Drosophila melanogaster, FlyEnrichr library GO Biological Process GeneRIF Predicted zscore

Set type: genes predicted for the term from their co-expression with genes already linked to it

Genes (15):
Cdc6, Cdk2, CoRest, CycE, dup, esc, Hpf1, mbt, Mcm10, mod(mdg4), pea, polo, polybromo, Ran, Sse
